microRNA set: NONHSAG024846
Species: Homo sapiens
Database: miEAA, NPInter mature

microRNAs (1):
- hsa-miR-103a-2-5p
